C-acetyltransferase activity
Homo sapiens, Gene Ontology annotations

Catalysis of the transfer of an acetyl group to a carbon atom on the acceptor molecule.

Identifier: GO:0016453
Parent terms: is a acetyltransferase activity
Child terms with annotated genes: acetyl-CoA C-acetyltransferase activity (6); glycine C-acetyltransferase activity (1)
Aspect: molecular function
Evidence codes: IDA direct assay

Genes annotated directly (1):
- ACAT1 (acetyl-CoA acetyltransferase 1): enables, IDA (part of acetyl-CoA metabolic process; has input acetyl-CoA; has output coenzyme A; has output acetoacetyl-CoA) PMID:17371050; IDA (has input acetoacetyl-CoA; has output acetyl-CoA; part of coenzyme A metabolic process; has input coenzyme A; part of acetyl-CoA biosynthetic process) PMID:17371050

Further genes annotated to more specific terms (6):
ACAA1, GCAT, ACAA2, HADHA, HADHB, ACAT2
